autistic disorder
Xenopus laevis, Alliance of Genome Resources disease annotations

An autism spectrum disorder that is characterized by symptoms across all three symptom domains (communication, social, restricted repetitive interests and behaviors), delayed language development, and symptom onset prior to age 3 years.

Identifier: DOID:12849
Synonyms: autism; AUTISM WITH OR WITHOUT SEIZURES; autistic behavior; AUTISTIC DISORDER OF CHILDHOOD ONSET; autistic disorders; childhood autism
Parent terms: is a autism spectrum disorder
Child terms with annotated genes: adenylosuccinase lyase deficiency (2); Timothy syndrome (2); macrocephaly-autism syndrome (2); branched-chain keto acid dehydrogenase kinase deficiency (2); intellectual disability-severe speech delay-mild dysmorphism syndrome (2)
Evidence codes: IEA electronic annotation

Associated genes (91):
- caprin1.L (cell cycle associated protein 1 L homeolog): implicated via orthology, IEA based on CAPRIN1 (Hsa)
- caprin1.S (cell cycle associated protein 1 S homeolog): implicated via orthology, IEA based on CAPRIN1 (Hsa)
- cntnap2.L (contactin associated protein 2 L homeolog): implicated via orthology, IEA based on CNTNAP2 (Hsa)
- cntnap2.S (contactin associated protein 2 S homeolog): implicated via orthology, IEA based on CNTNAP2 (Hsa)
- dab1.L (Dab, reelin signal transducer, homolog 1 L homeolog): marker via orthology, IEA based on DAB1 (Hsa)
- dab1.S (Dab, reelin signal transducer, homolog 1 S homeolog): marker via orthology, IEA based on DAB1 (Hsa)
- eif4e.L (eukaryotic translation initiation factor 4E L homeolog): implicated via orthology, IEA based on EIF4E (Hsa)
- en2.L (engrailed homeobox 2 L homeolog): implicated via orthology, IEA based on EN2 (Hsa)
- en2.S (engrailed homeobox 2 S homeolog): implicated via orthology, IEA based on EN2 (Hsa)
- foxp2.L (forkhead box P2 L homeolog): implicated via orthology, IEA based on FOXP2 (Hsa)
- foxp2.S (forkhead box P2 S homeolog): implicated via orthology, IEA based on FOXP2 (Hsa)
- gabra2.L (gamma-aminobutyric acid (GABA) A receptor, apha 2 L homeolog): implicated via orthology, IEA based on GABRA2 (Hsa)
- gabra2.S (gamma-aminobutyric acid (GABA) A receptor, apha 2 S homeolog): implicated via orthology, IEA based on GABRA2 (Hsa)
- gabra5.L (gamma-aminobutyric acid (GABA) A receptor, alpha 5 L homeolog): marker via orthology, IEA based on GABRA5 (Hsa)
- gabra5.S (gamma-aminobutyric acid (GABA) A receptor, alpha 5 S homeolog): marker via orthology, IEA based on GABRA5 (Hsa)
- gabrb1.L (gamma-aminobutyric acid (GABA) A receptor, beta 1 L homeolog): implicated via orthology, IEA based on GABRB1 (Hsa)
- gabrb1.S (gamma-aminobutyric acid (GABA) A receptor, beta 1 S homeolog): implicated via orthology, IEA based on GABRB1 (Hsa)
- gabrb2.L (gamma-aminobutyric acid type A receptor beta2 subunit L homeolog): implicated via orthology, IEA based on GABRB2 (Hsa)
- gabrb2.S (gamma-aminobutyric acid type A receptor beta2 subunit S homeolog): implicated via orthology, IEA based on GABRB2 (Hsa)
- glo1.L (glyoxalase 1 L homeolog): implicated via orthology, IEA based on GLO1 (Hsa)
- glo1.S (glyoxalase 1 S homeolog): implicated via orthology, IEA based on GLO1 (Hsa)
- grm8l.S (glutamate receptor, metabotropic 8 like S homeolog): implicated via orthology, IEA based on GRM8 (Hsa)
- grn.L (granulin L homeolog): marker via orthology, IEA based on GRN (Hsa)
- gstm1.S (glutathione S-transferase mu 1 S homeolog): implicated via orthology, IEA based on GSTM1 (Hsa)
- hoxa1.L (homeobox A1 L homeolog): implicated via orthology, IEA based on HOXA1 (Hsa)
- hoxa1.S (homeobox A1 S homeolog): implicated via orthology, IEA based on HOXA1 (Hsa)
- hras.L (HRas proto-oncogene, GTPase L homeolog): implicated via orthology, IEA based on HRAS (Hsa)
- hspd1.L (heat shock protein family D (Hsp60) member 1 L homeolog): implicated via orthology, IEA based on HSPD1 (Hsa)
- hspd1.S (heat shock protein family D (Hsp60) member 1 S homeolog): implicated via orthology, IEA based on HSPD1 (Hsa)
- il6.L (interleukin 6 L homeolog): marker via orthology, IEA based on IL6 (Hsa)
- il6.S (interleukin 6 S homeolog): marker via orthology, IEA based on IL6 (Hsa)
- jarid2.L (jumonji and AT-rich interaction domain containing 2 L homeolog): implicated via orthology, IEA based on JARID2 (Hsa)
- jarid2.S (jumonji and AT-rich interaction domain containing 2 S homeolog): implicated via orthology, IEA based on JARID2 (Hsa)
- kcnq3.L (potassium voltage-gated channel subfamily Q member 3 L homeolog): implicated via orthology, IEA based on KCNQ3 (Hsa)
- kcnq3.S (potassium voltage-gated channel subfamily Q member 3 S homeolog): implicated via orthology, IEA based on KCNQ3 (Hsa)
- kdm4c.L (lysine (K)-specific demethylase 4C L homeolog): implicated via orthology, IEA based on KDM4C (Hsa)
- kdm4c.S (lysine (K)-specific demethylase 4C S homeolog): implicated via orthology, IEA based on KDM4C (Hsa)
- kmt2e.L (lysine (K)-specific methyltransferase 2E L homeolog): implicated via orthology, IEA based on KMT2E (Hsa)
- kmt2e.S (lysine (K)-specific methyltransferase 2E S homeolog): implicated via orthology, IEA based on KMT2E (Hsa)
- lamb1.L (laminin subunit beta 1 L homeolog): implicated via orthology, IEA based on LAMB1 (Hsa)
- lamb1.S (laminin subunit beta 1 S homeolog): implicated via orthology, IEA based on LAMB1 (Hsa)
- mecp2.L (methyl-CpG binding protein 2 L homeolog): implicated via orthology, IEA based on MECP2 (Hsa)
- mecp2.S (methyl-CpG binding protein 2 S homeolog): implicated via orthology, IEA based on MECP2 (Hsa)
- met.L (MET proto-oncogene, receptor tyrosine kinase L homeolog): implicated via orthology, IEA based on MET (Hsa)
- met.S (MET proto-oncogene, receptor tyrosine kinase S homeolog): implicated via orthology, IEA based on MET (Hsa)
- mtr.L (5-methyltetrahydrofolate-homocysteine methyltransferase L homeolog): implicated via orthology, IEA based on MTR (Hsa)
- nf1.L (neurofibromin 1 L homeolog): implicated via orthology, IEA based on NF1 (Hsa)
- nf1.S (neurofibromin 1 S homeolog): implicated via orthology, IEA based on NF1 (Hsa)
- nlgn1.L (neuroligin 1 L homeolog): implicated via orthology, IEA based on NLGN1 (Hsa)
- nlgn1.S (neuroligin 1 S homeolog): implicated via orthology, IEA based on NLGN1 (Hsa)
- nlgn3.L (neuroligin 3 L homeolog): implicated via orthology, IEA based on NLGN3 (Hsa)
- nlgn3.S (neuroligin 3 S homeolog): implicated via orthology, IEA based on NLGN3 (Hsa)
- nlgn4x.L (neuroligin 4 X-linked L homeolog): implicated via orthology, IEA based on NLGN4X (Hsa)
- nlgn4x.S (neuroligin 4 X-linked S homeolog): implicated via orthology, IEA based on NLGN4X (Hsa)
- nova2.L (neuro-oncological ventral antigen 2 L homeolog): implicated via orthology, IEA based on NOVA2 (Hsa)
- nova2.S (neuro-oncological ventral antigen 2 S homeolog): implicated via orthology, IEA based on NOVA2 (Hsa)
- ntrk2.L (neurotrophic receptor tyrosine kinase 2 L homeolog): implicated via orthology, IEA based on NTRK2 (Hsa)
- ntrk2.S (neurotrophic receptor tyrosine kinase 2 S homeolog): implicated via orthology, IEA based on NTRK2 (Hsa)
- pecam1.L (platelet and endothelial cell adhesion molecule 1 L homeolog): marker via orthology, IEA based on PECAM1 (Hsa)
- pecam1.S (platelet and endothelial cell adhesion molecule 1 S homeolog): marker via orthology, IEA based on PECAM1 (Hsa)
- pik3cg.L (phosphatidylinositol-4,5-bisphosphate 3-kinase catalytic subunit gamma L homeolog): implicated via orthology, IEA based on PIK3CG (Hsa)
- pik3cg.S (phosphatidylinositol-4,5-bisphosphate 3-kinase catalytic subunit gamma S homeolog): implicated via orthology, IEA based on PIK3CG (Hsa)
- ptchd1.L (patched domain containing 1 L homeolog): implicated via orthology, IEA based on PTCHD1 (Hsa)
- ptchd1.S (patched domain containing 1 S homeolog): implicated via orthology, IEA based on PTCHD1 (Hsa)
- rapgef4.L (Rap guanine nucleotide exchange factor 4 L homeolog): implicated via orthology, IEA based on RAPGEF4 (Hsa)
- rapgef4.S (Rap guanine nucleotide exchange factor 4 S homeolog): implicated via orthology, IEA based on RAPGEF4 (Hsa)
- reln.L (reelin L homeolog): implicated via orthology, IEA based on RELN (Hsa) | marker via orthology, IEA based on RELN (Hsa)
- rpl10.L (ribosomal protein L10 L homeolog): implicated via orthology, IEA based on RPL10 (Hsa)
- rpl10.S (ribosomal protein L10 S homeolog): implicated via orthology, IEA based on RPL10 (Hsa)
- rpp25.L (ribonuclease P and MRP subunit p25 L homeolog): marker via orthology, IEA based on RPP25 (Hsa)
- rpp25.S (ribonuclease P and MRP subunit p25 S homeolog): marker via orthology, IEA based on RPP25 (Hsa)
- setdb1.L (SET domain bifurcated 1 L homeolog): implicated via orthology, IEA based on SETDB1 (Hsa)
- setdb1.S (SET domain bifurcated 1 S homeolog): implicated via orthology, IEA based on SETDB1 (Hsa)
- shank2.L (SH3 and multiple ankyrin repeat domains 2 L homeolog): implicated via orthology, IEA based on SHANK2 (Hsa)
- shank2.S (SH3 and multiple ankyrin repeat domains 2 S homeolog): implicated via orthology, IEA based on SHANK2 (Hsa)
- slc25a12.L (solute carrier family 25 member 12 L homeolog): implicated via orthology, IEA based on SLC25A12 (Hsa)
- slc6a4.L (solute carrier family 6 (neurotransmitter transporter), member 4 L homeolog): implicated via orthology, IEA based on SLC6A4 (Hsa)
- slc6a4.S (solute carrier family 6 (neurotransmitter transporter), member 4 S homeolog): implicated via orthology, IEA based on SLC6A4 (Hsa)
- slc6a4l.L (solute carrier family 6 (neurotransmitter transporter), member 4 like L homeolog): implicated via orthology, IEA based on SLC6A4 (Hsa)
- slc6a4l.S (solute carrier family 6 (neurotransmitter transporter), member 4 like S homeolog): implicated via orthology, IEA based on SLC6A4 (Hsa)
- slc9a9.L (solute carrier family 9, subfamily A (NHE9, cation proton antiporter 9), member 9 L homeolog): implicated via orthology, IEA based on SLC9A9 (Hsa)
- tmlhe.L (trimethyllysine hydroxylase, epsilon L homeolog): implicated via orthology, IEA based on TMLHE (Hsa)
- tmlhe.S (trimethyllysine hydroxylase, epsilon S homeolog): implicated via orthology, IEA based on TMLHE (Hsa)
- tnf.L (tumor necrosis factor L homeolog): marker via orthology, IEA based on TNF (Hsa)
- tnf.S (tumor necrosis factor S homeolog): marker via orthology, IEA based on TNF (Hsa)
- tph2.L (tryptophan hydroxylase 2 L homeolog): implicated via orthology, IEA based on TPH2 (Hsa)
- tph2.S (tryptophan hydroxylase 2 S homeolog): implicated via orthology, IEA based on TPH2 (Hsa)
- vamp2.L (vesicle associated membrane protein 2 L homeolog): implicated via orthology, IEA based on VAMP2 (Hsa)
- vamp2.S (vesicle associated membrane protein 2 S homeolog): implicated via orthology, IEA based on VAMP2 (Hsa)
- vldlr.L (very low density lipoprotein receptor L homeolog): marker via orthology, IEA based on VLDLR (Hsa)
- vldlr.S (very low density lipoprotein receptor S homeolog): marker via orthology, IEA based on VLDLR (Hsa)

Further genes annotated to more specific terms (10):
bckdk.S, cacna1c.S, foxp1.S, pten.L, adsl.L, foxp1.L, cacna1c.L, bckdk.L, pten.S, adsl.S
